Disease: X-linked panhypopituitarism
Species: Homo sapiens
Database: Rat Genome Database disease ontology annotations
Description: A combined pituitary hormone deficiency that has material basis in duplications in the SOX3 gene on chromosome Xq27.1.
Identifier: DOID:0111779
Synonyms: PHPX; pituitary dwarfism IV
Parent terms: is a X-linked monogenic disease; is a combined pituitary hormone deficiency
Child terms with annotated genes: INTELLECTUAL DEVELOPMENTAL DISORDER, X-LINKED, WITH PANHYPOPITUITARISM (1)
Evidence codes: EXP inferred from experiment; IAGP association of genotype and phenotype

Genes annotated directly (1):
- SOX3 (SRY-box transcription factor 3): EXP from CTD; IAGP from ClinVar; IAGP from OMIM; 1 more
